Transcription factor: HMG20B (high mobility group 20B)
Species: Homo sapiens
Database: ChEA3 tissue library, osteoblast
Content: genes co-expressed with the factor in samples of this tissue

Co-expressed genes (300):
PPP2R3B, H1-10, RNF166, H2AX, SIPA1, IFIT2, TRIM14, CCDC85B, C1orf35, PSRC1, MXD3, CCHCR1, IRF7, TXNRD2, UQCRFS1P1, CEP131, CACNA2D4, TESMIN, ETNK2, RAD9A, TLE5, PPP1R35, ZNF414, YDJC, CTB-50L17.10,
KLHDC4, E2F4, MRGBP, CMPK2, DUSP4, PRKD2, LRRC45, MAP4K2, TRABD, TIPE1, ATP5F1D, DNAJC22, TRMU, ABHD17A, MAP3K11, SELENOO, FLOT1, PHF19, RPS9, PRPF31, NECAB3, SLC22A31, HHEX, TRIR, IFIT3,
SHFL, CDCA3, MACROD1, SART1, RP11-468E2.4, CTSC, IFI44, SLC2A4RG, SLC2A8, CYBA, PHKG2, PHLDB3, TROAP, AGPAT2, EIF3G, SCN5A, PAF1, GNB5, C1orf159, RPL13, DBF4B, UCKL1, MGME1, PTOV1, CHTF18,
RPIA, HERC5, APOBEC3B, ASPSCR1, GTPBP1, GPSM3, RNF126, HERC6, IFIH1, IFIT1, HAUS5, TONSL, TSEN54, LRRC61, KCNJ11, RPL28, MRPS34, PEX14, ABHD8, WRNIP1, RBM38, BRAT1, RRP7BP, AURKB, PIN1,
OGFR, FAAP20, PLSCR1, SNCG, FSD1, PM20D2, EIF4BP7, TYMS, LY6E, RPS15, KLK6, SPC24, HMGB2, CLMB, KIF18B, NCBP2AS2, RABL6, RTL8A, CCND3, IFNLR1, CD34, MAP3K9, BCL2L12, UBE2S, MIF,
WDR62, PHYHD1, ARL6IP6, NFKBIE, NRGN, APOBEC3F, RNF157, GALK1, NRTN, DUS3L, PGP, OAS3, RECQL4, NOP53, UBE2J2, DTX2, BIRC5, MAGEF1, ARAP3, SUGP1, UBAC1, PKN3, SPSB3, CDC20, HELZ2,
CHRNB1, CDK2, SHARPIN, AURKA, CORO7, MAD2L2, ALYREF, KANK3, DIPK1B, NDUFS7, EEF1D, NDUFV1, GPN2, NOL12, COQ10A, CARHSP1, COQ4, GPX1, FZR1, PRDM8, GSTP1, DCAF15, KCNAB3, HNRNPM, GFER,
SYNGR1, IRF9, ARID5A, CCNB2, CTU1, EIF3FP3, LLGL2, GET4, NDRG2, GSDMD, MRPL10, NELFA, PIGQ, SLC15A3, SAMHD1, CLDN5, RPL8, RASSF7, MPG, PARP12, CHEK2, ZDHHC12, LAMC3, MARCHF3, UCP2,
NAT14, MYBPC2, PABPN1, SDR39U1, IRF3, SORL1, SACK1D, TELO2, RPLP2, TRAF2, MYBL2, HMCES, CENPV, TMEM216, ZNF205, HOXB7, INO80E, CDC25C, DDX55, CD82, MRPS26, STXBP2, PIH1D1, MSLN, SH3BP1,
CLPP, TARBP2, MVB12A, TNNT1, TRIM69, XAB2, NUF2, NASP, UBE2SP2, NEK2, KIAA1958, RANBP1, ZWINT, RPLP1, TOP3BP1, TREX1, PRELID1, ZYG11A, STMN1, DUS1L, CTD-2576F9.1, RP11-417L14.1, RBM42, NFE2L3, RIGI,
ACTN2, U2AF1, COMMD4, FAHD2B, MYO5C, LAP3, DENND2A, CDCA5, CHCHD10, DHRS2, MX2, PIF1, RANBP3, RPL5, BUB1, MAD2L1, SAC3D1, SPMIP8, DHRS1, AAMP, IFITM1, RACK1, WASHC1, DHFR, ATP5MC2,
RPL36, TRAIP, PSME2, UCK1, PNPT1, POLR2L, CAVIN2, NSMCE4A, BUD23, CITED4, TRAPPC1, GNB1L, TOR4A, REC8, KIF22, ZNF580, OTUB1, HNRNPC, IFI35, SLC4A11, C8orf82, RPL18, UBALD2, INTS11, UBXN11
